Organism: Homo sapiens
Source: miEAA, miRPathDB GO Biological process mature

microRNAs (3):
- hsa-miR-21-5p
- hsa-miR-32-5p
- hsa-miR-146a-5p

microRNA set: regulation of toll-like receptor signaling pathway
